GO term: cellular detoxification of aldehyde
Species: Danio rerio
Database: Gene Ontology annotations
Description: Any process carried out at the cellular level that reduces or removes the toxicity of an aldehyde. These may include transport of aldehydes away from sensitive areas and to compartments or complexes whose purpose is sequestration of the toxic substance.
Identifier: GO:0110095
Parent terms: is a cellular detoxification; part of cellular response to aldehyde
Child terms with annotated genes: formaldehyde catabolic process (1); cellular detoxification of methylglyoxal (4)
Aspect: biological process
Evidence codes: ISS sequence or structural similarity

Genes annotated directly (2):
- akr1a1a (aldo-keto reductase family 1, member A1a (aldehyde reductase)): involved in, ISS
- akr1a1b (aldo-keto reductase family 1, member A1b (aldehyde reductase)): involved in, ISS

Further genes annotated to more specific terms (5):
adh5l gatd1 hagh park7 pnkd
